Set: PVALB+ SST CRHR2+ Layer 5-6 GABAergic Neuron CL0000617
Species: Homo sapiens
Database: Enrichr library Azimuth Cell Types 2021
Set type: marker genes of a cell type
Resource: https://azimuth.hubmapconsortium.org/

Genes (10):
- ADAMTS17 (ADAM metallopeptidase with thrombospondin type 1 motif 17)
- CNTNAP4 (contactin associated protein family member 4)
- DGKB (diacylglycerol kinase beta)
- FAM89A (family with sequence similarity 89 member A)
- FLT1 (fms related receptor tyrosine kinase 1)
- GHR (growth hormone receptor)
- HPGD (15-hydroxyprostaglandin dehydrogenase)
- PVALB (parvalbumin)
- SSTCRHR2
- TAC1 (tachykinin precursor 1)
